# spermatogenic failure 93

Organism: Homo sapiens
Source: GenCC gene-disease validity submissions

Genes (1):
- STK33 (serine/threonine kinase 33): limited (autosomal recessive, PanelApp Australia) PMID:29155043 PMID:34155512

Identifier: MONDO:0971000
